decreased tail pigmentation
Mus musculus, Mouse Genome Informatics, Mammalian Phenotype annotations of single-gene genotypes

visually detectable dilution of pigment present on the tail surface

Identifier: MP:0011277
Synonyms: reduced tail pigmentation; tail hypopigmentation
Parent terms: is a abnormal tail pigmentation; is a hypopigmentation

Genes whose perturbation gives this phenotype (28):
- Lyst (lysosomal trafficking regulator): Lyst<bg-16J>/Lyst<bg-16J>; Lyst<bg-Btlr>/Lyst<bg-Btlr>; Lyst<bg-10J>/Lyst<bg-10J>; 2 more
- Hps5 (HPS5, biogenesis of lysosomal organelles complex 2 subunit 2): Hps5<ru2-Btlr>/Hps5<ru2-Btlr>; Hps5<ru2-3Btlr>/Hps5<ru2-3Btlr>
- Myo10 (myosin X): Myo10<m1J>/Myo10<m1J>
- Kitl (kit ligand): Kitl<Sl-21J>/Kitl<+>; Kitl<Sl-22J>/Kitl<+>; Kitl<sl-24J>/Kitl<sl-24J>
- Rack1 (receptor for activated C kinase 1): Rack1<tm1Sbif>/Rack1<+> PMID:23212600
- Bloc1s3 (biogenesis of lysosomal organelles complex-1, subunit 3): Bloc1s3<rp>/Bloc1s3<rp> PMID:7203014
- uwl: uwl/uwl
- chtl: chtl<2J>/chtl<2J>
- Tpcn2 (two pore segment channel 2): Tpcn2<em1Lwbch>/Tpcn2<em1Lwbch> PMID:36641477; Tpcn2<em1Lwbch>/Tpcn2<+> PMID:36641477
- oda: oda/oda
- Gsfwt: Gsfwt/Gsfwt<+>
- Skc43: Skc43/Skc43<+>
- Mhdasco7: Mhdasco7/Mhdasco7<+>
- Sox10 (SRY (sex determining region Y)-box 10): Sox10<M2J>/Sox10<+>
- Pax3 (paired box 3): Pax3<Sp-1Xzg>/Pax3<+> PMID:21867959
- Kit (Kit proto-oncogene receptor tyrosine kinase): Kit<W-2Btlr>/Kit<+>
- Cal7: Cal7/Cal7<+>
- Oca2 (oculocutaneous albinism II): Oca2<p-66H>/Oca2<p>
- Mc1r (melanocortin 1 receptor): Mc1r<taw>/Mc1r<taw> PMID:15653560
- Mysm1 (myb-like, SWIRM and MPN domains 1): Mysm1<tm1a(KOMP)Wtsi>/Mysm1<tm1a(KOMP)Wtsi> PMID:24721909
- skc15: skc15/skc15 PMID:12955145
- anem: anem/anem PMID:16972005
- Fscn1 (fascin actin-bundling protein 1): Fscn1<Gt(OST124903)Lex>/Fscn1<Gt(OST124903)Lex> PMID:23633513
- Ap3b1 (adaptor-related protein complex 3, beta 1 subunit): Ap3b1<pe-15J>/Ap3b1<pe-15J>; Ap3b1<pe-16J>/Ap3b1<pe-16J>; Ap3b1<m1Btlr>/Ap3b1<m1Btlr>
- Mitf (melanogenesis associated transcription factor): Mitf<Mi-H>/Mitf<+> PMID:11929848; Mitf<Rorp>/Mitf<+> PMID:11929848; Mitf<Mi-wh>/Mitf<+> PMID:18902556; 4 more
- Hps1 (HPS1, biogenesis of lysosomal organelles complex 3 subunit 1): Hps1<ep>/Hps1<ep> PMID:6031677; Hps1<ep>/Hps1<ep> PMID:12847290; Hps1<ep-7J>/Hps1<ep-7J>
- Hcfc1 (host cell factor C1): Hcfc1<em1Poche>/Y PMID:35013307
- dj: dj/dj
